# Thromboembolism

Organism: Homo sapiens
Source: Harmonizome dataset DisGeNET Gene-Disease Associations
Set type: disease
Association: gene-disease associations curated from genetic association studies
Measurement: genetic association by data aggregation from genome-wide association and other genetic association studies

The formation of a blood clot inside a blood vessel that subsequently travels through the blood stream from the site where it formed to another location in the body, generally leading to vascular occlusion at the distant site. (Human Phenotype Ontology, HP_0001907)

Genes (13):
ADORA2A SERPINF1 C1S CRP ACTB SERPINF2 CHI3L1 PLAT ROCK2 KCNQ1 GPX3 ADA2 ASRGL1

Link: https://www.disgenet.org/browser/0/1/0/C1112433
